Organism: Canis lupus familiaris
Source: Gene Ontology annotations
Aspect: molecular function
Evidence codes: IBA biological aspect of ancestor; IEA electronic annotation; ISS sequence or structural similarity

Genes annotated directly (9):
- A0A8I3P1P7: enables, IBA
- NAA15 (N-alpha-acetyltransferase 15, NatA auxiliary subunit): contributes to, IEA
- SRP72 (signal recognition particle 72): contributes to, IBA; IEA | enables, IEA
- SRP68 (signal recognition particle 68): contributes to, IEA
- DAPL1 (death associated protein like 1): enables, IBA
- DNAJC2 (DnaJ heat shock protein family (Hsp40) member C2): enables, IEA; IBA
- SEC61G (SEC61 translocon subunit gamma): enables, ISS
- SEC61A1 (SEC61 translocon subunit alpha 1): enables, IBA; IEA; ISS
- SEC61B (SEC61 translocon subunit beta): enables, ISS

Genes annotated directly: enables, IBA; IEA (10):
- SHFL (shiftless antiviral inhibitor of ribosomal frameshifting)
- GTPBP6 (GTP binding protein 6)
- EIF2S1 (eukaryotic translation initiation factor 2 subunit alpha)
- EEF2 (eukaryotic translation elongation factor 2)
- SEC61A2 (SEC61 translocon subunit alpha 2)
- EFL1 (elongation factor like GTPase 1)
- CPEB4 (cytoplasmic polyadenylation element binding protein 4)
- CPEB3 (cytoplasmic polyadenylation element binding protein 3)
- ZNF598 (zinc finger protein 598, E3 ubiquitin ligase)
- SLFN14 (schlafen family member 14)

Genes annotated directly: enables, IEA (31):
- LOC489992 (nodal modulator 1)
- PYM1 (PYM homolog 1, exon junction complex associated factor)
- IFRD2 (interferon related developmental regulator 2)
- MAP3K20 (mitogen-activated protein kinase kinase kinase 20)
- MTIF3 (mitochondrial translational initiation factor 3)
- NCLN (nicalin)
- SPCS1 (signal peptidase complex subunit 1)
- EIF5A2 (eukaryotic translation initiation factor 5A2)
- OLA1 (Obg like ATPase 1)
- LETM2 (leucine zipper and EF-hand containing transmembrane protein 2)
- TTC5 (tetratricopeptide repeat domain 5)
- GUF1 (GTP binding elongation factor GUF1)
- EIF5A (eukaryotic translation initiation factor 5A)
- A0A8I3QJS7
- LETMD1 (LETM1 domain containing 1)
- MAIP1 (matrix AAA peptidase interacting protein 1)
- CPEB1 (cytoplasmic polyadenylation element binding protein 1)
- CCDC47 (coiled-coil domain containing 47)
- EIF6 (eukaryotic translation initiation factor 6)
- EIF3K (eukaryotic translation initiation factor 3 subunit K)
- RACK1 (receptor for activated C kinase 1)
- DHX9 (DExH-box helicase 9)
- CPEB2 (cytoplasmic polyadenylation element binding protein 2)
- HSPA5 (heat shock protein family A (Hsp70) member 5)
- BAG6 (BAG cochaperone 6)
- EIF2A (eukaryotic translation initiation factor 2A)
- GEMIN5 (gem nuclear organelle associated protein 5)
- TMCO1 (transmembrane and coiled-coil domains 1)
- TMEM147 (transmembrane protein 147)
- LETM1 (leucine zipper and EF-hand containing transmembrane protein 1)
- MTOR (mechanistic target of rapamycin kinase)

Further genes annotated to more specific terms (30):
A0A8I3MDV1 A0A8I3MP59 A0A8I3NNB4 A0A8I3PBW6 A0A8I3RYR0 A0A8I3S624 A0A8I3S739 DENR DHX29 DHX33 EIF1 EIF1B ERAL1 GTPBP10 LARP1 LTN1 MALSU1 METTL17 MRRF MTRES1 MTRFR NEMF NMD3 OXA1L PTCD3
RBFA TACO1 TMEM223 USP16 ZNF574

GO term: ribosome binding
Binding to a ribosome.
Identifier: GO:0043022
Parent terms: is a ribonucleoprotein complex binding
Child terms with annotated genes: ribosomal large subunit binding (17); ribosomal small subunit binding (13); mitochondrial ribosome binding (7)
